Organism: Mus musculus
Source: Gene Ontology annotations
Aspect: biological process
Evidence codes: IEA electronic annotation; ISO sequence orthology

Genes annotated directly (4):
- Crls1 (cardiolipin synthase 1): involved in, ISO
- Tomm70a (translocase of outer mitochondrial membrane 70A): involved in, IEA
- F7 (coagulation factor VII): involved in, IEA
- Hspa9 (heat shock protein family A (Hsp70) member 9): involved in, IEA

Further genes annotated to more specific terms (2):
- Gclm (glutamate-cysteine ligase, modifier subunit)
- Gclc (glutamate-cysteine ligase, catalytic subunit)

GO term: response to thyroxine
A change in state or activity of a cell or an organism (in terms of movement, secretion, enzyme production, gene expression, etc.) as a result of a thyroxine stimulus.
Identifier: GO:0097068
Synonyms: response to T4; response to T4 stimulus; response to thyroxine stimulus
Parent terms: is a response to amino acid; is a response to thyroid hormone; is a response to oxygen-containing compound; is a response to L-phenylalanine derivative
Child terms with annotated genes: cellular response to thyroxine stimulus (2)
